Gene set: regulation of cellular response to stress
Species: Danio rerio
Database: FishEnrichr library Phenotype GeneRIF Predicted zscore
Set type: genes predicted for the term from their co-expression with genes already linked to it

Genes (86):
- pnn (pinin, desmosome associated protein)
- sec13 (SEC13 homolog, nuclear pore and COPII coat complex component)
- sae1 (SUMO1 activating enzyme subunit 1)
- elavl1a (ELAV like RNA binding protein 1a)
- ttk (ttk protein kinase)
- smarcc1a (SWI/SNF related BAF chromatin remodeling complex subunit C1a)
- smyd5 (SMYD family member 5)
- dlx5a (distal-less homeobox 5a)
- prps1a (phosphoribosyl pyrophosphate synthetase 1A)
- paics (phosphoribosylaminoimidazole carboxylase, phosphoribosylaminoimidazole succinocarboxamide synthetase)
- vgll4l (vestigial like 4 like)
- etv4 (ETS variant transcription factor 4)
- nipblb (NIPBL cohesin loading factor b)
- brd2a (bromodomain containing 2a)
- cxadr (CXADR cell adhesion molecule)
- hdac1 (histone deacetylase 1)
- foxi1 (forkhead box i1)
- esco2 (establishment of sister chromatid cohesion N-acetyltransferase 2)
- haus3 (HAUS augmin like complex subunit 3)
- dhx16 (DEAH-box helicase 16)
- ssrp1a (structure specific recognition protein 1a)
- hcfc1a (host cell factor C1a)
- kif17 (kinesin family member 17)
- tp53 (tumor protein p53)
- fbl (fibrillarin rRNA 2'-O-methyltransferase)
- ruvbl2 (RuvB-like AAA ATPase 2)
- rbmx (RNA binding motif protein X-linked)
- cfap298 (cilia and flagella associated protein 298)
- actl6a (actin like 6A)
- fgfr1a (fibroblast growth factor receptor 1a)
- sox3 (SRY-box transcription factor 3)
- atp2b1a (ATPase plasma membrane Ca2+ transporting 1a)
- ezh2 (enhancer of zeste 2 polycomb repressive complex 2 subunit)
- canx (calnexin)
- ddx39ab (DExD-box helicase 39Ab)
- panx1a (pannexin 1a)
- sp1 (sp1 transcription factor)
- prmt6 (protein arginine methyltransferase 6)
- sall4 (spalt-like transcription factor 4)
- aspm (assembly factor for spindle microtubules)
- rab11a (RAB11a, member RAS oncogene family)
- uba5 (ubiquitin-like modifier activating enzyme 5)
- bms1 (BMS1 ribosome biogenesis factor)
- slc43a1a (solute carrier family 43 member 1a)
- ift88 (intraflagellar transport 88 homolog)
- pwp2h (PWP2 small subunit processome component)
- ddx27 (DEAD-box helicase 27)
- epcam (epithelial cell adhesion molecule)
- gspt1l (G1 to S phase transition 1, like)
- galnt3 (UDP-N-acetyl-alpha-D-galactosamine:polypeptide N-acetylgalactosaminyltransferase 3 (GalNAc-T3))
- ncaph (non-SMC condensin I complex, subunit H)
- gdf3 (growth differentiation factor 3)
- dvl2 (dishevelled segment polarity protein 2)
- ccnd1 (cyclin D1)
- aplnrb (apelin receptor b)
- dkc1 (dyskerin pseudouridine synthase 1)
- nusap1 (nucleolar and spindle associated protein 1)
- cdc25b (cell division cycle 25B)
- snai1a (snail family zinc finger 1a)
- akap12b (A-kinase anchoring protein 12b)
- tcf3a (transcription factor 3a)
- ebf2 (EBF transcription factor 2)
- gpc4 (glypican 4)
- tbx16 (T-box transcription factor 16)
- cdk2 (cyclin dependent kinase 2)
- ildr1b (immunoglobulin like domain containing receptor 1b)
- ctcf (CCCTC-binding factor (zinc finger protein))
- snu13b (SNU13 homolog, small nuclear ribonucleoprotein b (U4/U6.U5))
- wls (Wnt ligand secretion mediator)
- rac1a (Rac family small GTPase 1a)
- selenoh (selenoprotein H)
- dlx4b (distal-less homeobox 4b)
- smarca4a (SWI/SNF related BAF chromatin remodeling complex subunit ATPase 4a)
- cdt1 (chromatin licensing and DNA replication factor 1)
- akt2 (AKT serine/threonine kinase 2)
- metap2b (methionyl aminopeptidase 2b)
- ctnna1 (catenin alpha 1)
- spns1 (SPNS lysolipid transporter 1, lysophospholipid)
- dtl (denticleless E3 ubiquitin protein ligase adapter)
- aurka (aurora kinase A)
- pou5f3 (POU domain, class 5, transcription factor 3)
- cdc6 (cell division cycle 6 homolog (S. cerevisiae))
- fzd7b (frizzled class receptor 7b)
- plxnb2a.1 (plexin b2a, tandem duplicate 1)
- arf1 (ARF GTPase 1)
- asb11 (ankyrin repeat and SOCS box containing 11)
